optic atrophy 3
Danio rerio, Alliance of Genome Resources disease annotations

An optic atrophy characterized by optic atrophy and cataract that has material basis in heterozygous mutation in the OPA3 gene on chromosome 19q13.32.

Identifier: DOID:0111433
Synonyms: ADOAC; autosomal dominant optic atrophy type 3; OPA3; OPA3, autosomal dominant; optic atrophy 3, autosomal dominant; optic atrophy 3 with cataract
Parent terms: is a autosomal dominant disease; is a cataract; is a Hereditary Optic Atrophies
Evidence codes: IEA electronic annotation

Associated genes (1):
- opa3 (outer mitochondrial membrane lipid metabolism regulator OPA3): implicated via orthology, IEA based on OPA3 (Hsa)
